Organism: Homo sapiens
Source: RegNetwork

Targets (2):
RELN, CASK

Regulator: TBR1 (T-box brain transcription factor 1)
